Organism: Mus musculus
Source: miEAA, GO Annotations indirect mature

microRNAs (11):
mmu-miR-181a-5p, mmu-miR-1905, mmu-miR-1953, mmu-miR-203-3p, mmu-miR-26a-5p, mmu-miR-3075-5p, mmu-miR-324-3p, mmu-miR-345-5p, mmu-miR-541-5p, mmu-miR-7578, mmu-miR-9-5p

microRNA set: regulation of protein sumoylation (GO:0033233)
